Organism: Homo sapiens
Source: Enrichr library ARCHS4 TFs Coexp
Set type: genes whose expression correlates most with the named gene across public RNA-seq samples
Resource: http://amp.pharm.mssm.edu/archs4

Genes (299):
RP11-19G24.2, ARL17B, C16orf46, ANKRD46, KIAA1549, IGBP1P4, VEZF1, ANKRD36C, KLHL7, WDHD1, FZD3, WDR73, AC090774.2, AZIN1, C11orf58, UBE2Q2P2, TRAM1L1, ZNF737, STXBP4, ZWILCH, TET1, SMU1, C12orf71, RNF175, CSMD3,
ETNK1, AASDHPPT, ZNF300, CRMP1, KDM5B, SRP9, TUBG1, TCF12, RP3-363L9.1, RBPJ, TREH, EIF5AP2, AC016549.1, DZIP3, SMARCA5, WRN, DUXAP8, TUBA1A, RP11-320P11.1, TMSB15A, RBM12B, RBM4B, ZNF207, LRRC49, SKA2,
EPCIP, TBCK, PJA1, USP11, ZNF462, RP1-161N10.1, KCNK10, RP11-460N11.2, ZNF286B, CNOT4, SYCP3, SPAG16, SUGT1, GSTA4, RCN2, ACSM6, SETBP1, MACROH2A2, TUT4, VDAC1P11, GPR6, GET1, GPATCH2, ARMH4, COL4A5,
ZNF197, RP11-17M15.2, NREP, CCDC14, VEZT, EPHA4, TMEM169, RP11-266K4.1, UBE2E3, FNBP1L, ZNF738, TMEM270, FAM110B, SLITRK1, PAK5, SGCE, AKR1B1P1, SUMO2P8, ZNF730, RP11-157L3.11, SUMO2, ANKRD30BP2, FOXD4L1, PCNX4, ANOS2P,
OR7A19P, ARMCX4, WDR5B, AP000866.1, TTC3, PCDHGB3, ZNF250, RP11-188C12.2, CWC27, RANBP17, ZNF195, ZNF440, HYCC1, GUSBP1, ZNF880, HSDL1, MAGED1, ATAT1, DCC, FSD1L, KRT17P7, ZNF432, DPYSL2, TUBB3, CNR1,
FBXO21, RP11-443F16.1, CSRNP3, TMSB15B, CXADR, TIA1, CHD1, RP11-424M22.1, GREB1L, JAKMIP2, JAM2, SSBP2, MAGED4, RFTN2, MAGED2, SLC16A14, SRGAP3, SKIDA1, ELMOD2, WSB1, BAZ2B, BNIP3P1, MSMO1, KHDRBS2, ATF7IP,
SUZ12P1, ABI2, TNKS, HDAC9, HACD3, TMTC4, ARSJ, LA16C-13E4.3, ZNF532, PGAP1, ZNF624, PARP2, ST8SIA2, LINC02210, WDR89, MMS22L, PLET1, TP53BP1, TRIM36, AC007919.19, RUFY2, YWHAQ, RAD54L2, PEX1, CTB-51E13.1,
HIGD1AP16, MAGI1, CEP170P1, ZNF559-ZNF177, IDI1, MPDZ, APC, SRP14, IP6K2, ACTL6B, BMS1P1, PTBP2, TAF9BP1, RNF2, TSPAN6, TPT1P14, MRPL49P1, UBR2, CDH2, IL17RD, RP11-65E22.2, ZRSR2P1, ZNF887P, ZNF254, SETP10,
KRT17P5, RPL7L1P10, TCF4, PCDHA10, ELAVL4, RP11-397G17.1, ADGRB3, ZNF66, HMGCR, DPYSL5, RP11-157K17.5, ZNF84, LIX1, CHD7, CNN3, ACVR2A, FUBP1, CTD-2027I19.2, ZNF627, MARCHF5, TRIM45, SLIT2, FAM171B, AC098826.5, MAGED4B,
STMN1, JPT1, ZNF714, SULT1C4, MPPED2, KRT8P2, TRIM2, CBX5, FAM229B, CDKL1, EFHC1, ATRX, MAP2, TUBB2B, RBMX, ZNF521, BTF3L4, BRMS1L, CEP162, ATF2, SOX6, HDAC2, PTK2, GNG2, ARL6,
PCDHB2, ZNF43, BNIP3P4, PTPRG, NR2C1, CALM2, MAPK10, AMD1P3, HSPA13, KRABD5, BRD3OS, NOVA1, CEP170, TMEM200C, COQ3, ZNF117, RBFOX2, SOX4, PCDHB16, FANCM, SANBR, ZFP69B, DMBX1, EPHA7, POLQ,
SMARCE1, IL6STP1, LTN1, IFT81, MRPL42, ZC3H12C, NCBP2, SOX11, RP11-525G12.1, SS18L1, MLLT11, POU6F2, TRO, RIMKLB, RP11-1029F8.1, ATXN10, DYNC1I2, ANKRD36B, CETN3, RO60, TCEAL7, NIPSNAP1, RFX3, AKAP9

Gene list: ZSCAN23 human tf ARCHS4 coexpression
